# nucleoside triphosphate metabolic process

Organism: Homo sapiens
Source: Harmonizome dataset GO Biological Process Annotations 2025
Set type: biological process
Association: gene-biological process associations from curated gene annotations
Measurement: association by literature curation

The chemical reactions and pathways involving a nucleoside triphosphate, a compound consisting of a nucleobase linked to a deoxyribose or ribose sugar esterified with triphosphate on the sugar. (Gene Ontology, GO_0009141)

Genes (9):
- AK3 (adenylate kinase 3)
- AK4 (adenylate kinase 4)
- DCTPP1 (dCTP pyrophosphatase 1)
- ENPP1 (ectonucleotide pyrophosphatase/phosphodiesterase 1)
- ENPP3 (ectonucleotide pyrophosphatase/phosphodiesterase 3)
- ITPA (inosine triphosphatase)
- NME2 (NME/NM23 nucleoside diphosphate kinase 2)
- NME3 (NME/NM23 nucleoside diphosphate kinase 3)
- SMPDL3A (sphingomyelin phosphodiesterase acid like 3A)

Link: http://amigo.geneontology.org/amigo/term/GO:0009141
